GO term: positive regulation of ubiquitin-dependent protein catabolic process
Species: Rattus norvegicus
Database: Gene Ontology annotations
Description: Any process that activates or increases the frequency, rate or extent of ubiquitin-dependent protein catabolic process.
Identifier: GO:2000060
Parent terms: is a positive regulation of protein catabolic process; is a regulation of ubiquitin-dependent protein catabolic process
Regulates: positively regulates ubiquitin-dependent protein catabolic process
Child terms with annotated genes: positive regulation of proteasomal ubiquitin-dependent protein catabolic process (80)
Aspect: biological process
Evidence codes: IBA biological aspect of ancestor; IDA direct assay; IEA electronic annotation; IMP mutant phenotype; ISO sequence orthology; ISS sequence or structural similarity

Genes annotated directly (9):
- Axin1 (axin 1): acts upstream of or within, ISO | involved in, IDA PMID:10228155
- Bcap29 (B-cell receptor-associated protein 29): involved in, IBA
- Ccdc22 (CCC complex scaffolding subunit CCDC22): involved in, IBA; IEA; ISO
- Clu (clusterin): involved in, ISS; ISO
- Fbxw7 (F-box and WD repeat domain containing 7): involved in, ISS; IEA; ISO
- Mtor (mechanistic target of rapamycin kinase): acts upstream of, ISS; ISO
- Ptk2 (protein tyrosine kinase 2): involved in, ISS; ISO
- Ptk2b (protein tyrosine kinase 2 beta): involved in, ISS; ISO
- Vcp (valosin-containing protein): involved in, IMP PMID:16103111

Genes annotated directly: involved in, ISO (9):
- Atxn3 (ataxin 3)
- Bcap31 (B-cell receptor-associated protein 31)
- Egf (epidermal growth factor)
- Laptm5 (lysosomal protein transmembrane 5)
- Plk1 (polo-like kinase 1)
- Pten (phosphatase and tensin homolog)
- Rnf139 (ring finger protein 139)
- Sgta (small glutamine rich tetratricopeptide repeat co-chaperone alpha)
- Tgfb1i1 (transforming growth factor beta 1 induced transcript 1)

Genes annotated directly: involved in, IEA; ISO (5):
- Smurf1 (SMAD specific E3 ubiquitin protein ligase 1)
- Traf7 (TNF receptor associated factor 7)
- L3mbtl3 (L3MBTL histone methyl-lysine binding protein 3)
- Cdk1 (cyclin-dependent kinase 1)
- Herpud1 (homocysteine inducible ER protein with ubiquitin like domain 1)

Genes annotated directly: acts upstream of or within, ISO (5):
Agbl4 Fbxo22 Disc1 Agtpbp1 Trim67

Shown not to apply (1):
- Cdk5rap3 (CDK5 regulatory subunit associated protein 3): involved in, ISS; ISO

Further genes annotated to more specific terms (74):
Axin2, Fzr1, Bbs7, Sumo1, Psen2, Dda1, Rchy1, Usp5, Hspa1b, Nub1, Hspa1a, Trib3, Plk2, Sirt2, Atg7, Aurka, Rnf180, Gsk3a, Trib1, Ccdc6, Zyg11b, Zer1, Csnk1e, Trib2, Mdm2,
Setsip, Prkn, Dvl1, Sirt1, Zfand2a, Socs5, Plk3, Gclc, Sirt6, Stub1, Fbxw8, Dab2, Psmd10, Hamp, Mapk9, Pias1, Cbfa2t3, Cop1, Il33, Akt1, Set, Sh3rf2, Gabarap, Dnajb2, Cdc20,
Csnk1d, Lrrk2, Nkd2, Prickle1, Mapk8, Ddrgk1, Chfr, Nop53, Taf1, Tf, Paqr3, Psen1, Klhl40, Ube2v2, Gsk3b, Rad23a, Rack1, Rbx1, Det1, Csnk1a1, Sumo2, Gba1, Pabir1, Hspbp1
